Organism: Homo sapiens
Source: miEAA, miRWalk GO mature

microRNAs (91):
hsa-miR-424-5p, hsa-miR-218-5p, hsa-miR-25-3p, hsa-miR-335-5p, hsa-miR-103a-3p, hsa-let-7g-5p, hsa-miR-145-5p, hsa-miR-423-5p, hsa-miR-210-3p, hsa-miR-1303, hsa-miR-146a-5p, hsa-miR-125a-5p, hsa-miR-191-5p, hsa-miR-196b-5p, hsa-miR-548b-3p, hsa-miR-504-5p, hsa-miR-30c-2-3p, hsa-miR-149-5p, hsa-miR-3200-3p, hsa-miR-18b-5p, hsa-let-7b-5p, hsa-miR-20b-5p, hsa-miR-10b-5p, hsa-miR-125b-5p, hsa-miR-30a-5p,
hsa-miR-124-3p, hsa-miR-29a-3p, hsa-miR-296-3p, hsa-miR-221-3p, hsa-miR-590-3p, hsa-miR-1-3p, hsa-miR-93-5p, hsa-miR-92a-3p, hsa-miR-615-3p, hsa-miR-7-5p, hsa-miR-34a-5p, hsa-miR-15b-5p, hsa-miR-10a-5p, hsa-miR-26a-5p, hsa-miR-21-5p, hsa-miR-424-3p, hsa-miR-222-3p, hsa-miR-122-5p, hsa-miR-941, hsa-let-7a-5p, hsa-miR-93-3p, hsa-miR-17-5p, hsa-miR-106b-3p, hsa-miR-128-3p, hsa-miR-19b-3p,
hsa-miR-18a-3p, hsa-miR-143-3p, hsa-miR-181b-5p, hsa-miR-29c-3p, hsa-miR-605-5p, hsa-miR-32-5p, hsa-miR-484, hsa-miR-24-3p, hsa-miR-181a-5p, hsa-miR-760, hsa-miR-196a-5p, hsa-miR-155-5p, hsa-miR-186-5p, hsa-miR-342-3p, hsa-miR-1301-3p, hsa-miR-15a-5p, hsa-let-7c-5p, hsa-miR-26b-5p, hsa-miR-3929, hsa-miR-877-3p, hsa-miR-324-3p, hsa-miR-361-5p, hsa-miR-877-5p, hsa-miR-193b-3p, hsa-miR-660-5p,
hsa-miR-505-5p, hsa-miR-192-5p, hsa-miR-7-1-3p, hsa-miR-106b-5p, hsa-miR-106a-5p, hsa-miR-769-5p, hsa-miR-423-3p, hsa-miR-331-3p, hsa-miR-1296-5p, hsa-miR-19a-3p, hsa-miR-30c-5p, hsa-miR-375-3p, hsa-miR-340-5p, hsa-miR-320a-3p, hsa-miR-16-5p, hsa-miR-23b-3p

microRNA set: GO0042787 protein ubiquitination involved in ubiquitin dependent protein catabolic process
